Organism: Homo sapiens
Source: Human Protein Atlas

Genes (439):
- ABCB9: (cell type enhanced, 103.8 nCPM)
- ABHD14B: (cell type enhanced, 11.5 nCPM)
- ACE2: (cell type enhanced, 34.6 nCPM)
- ADAMTS18: (cell type enhanced, 126.8 nCPM)
- ADGRG6: (cell type enhanced, 299.7 nCPM)
- ADGRL1: (cell type enhanced, 23.1 nCPM)
- AFAP1L2: (cell type enhanced, 265.1 nCPM)
- AHCY (adenosylhomocysteinase): (cell type enhanced, 103.8 nCPM)
- AJUBA: (cell type enhanced, 11.5 nCPM)
- ALG1L2: (cell type enhanced, 23.1 nCPM)
- ALOX12B: (cell type enriched, 69.2 nCPM)
- ALOX5: (group enriched, 322.8 nCPM)
- ALOX5AP: (cell type enhanced, 392.0 nCPM)
- ANKRD40CL: (cell type enhanced, 57.6 nCPM)
- ANO7: (cell type enhanced, 69.2 nCPM)
- ANXA13: (cell type enhanced, 484.2 nCPM)
- AOC1: (cell type enhanced, 172.9 nCPM)
- AP1G2: (cell type enhanced, 184.5 nCPM)
- APOBR: (cell type enhanced, 46.1 nCPM)
- ARHGAP27: (cell type enhanced, 11.5 nCPM)
- ARHGAP4: (cell type enhanced, 92.2 nCPM)
- ARHGEF10L: (cell type enhanced, 276.7 nCPM)
- ARHGEF11: (cell type enhanced, 299.7 nCPM)
- ARHGEF16: (cell type enhanced, 103.8 nCPM)
- ARHGEF38: (cell type enhanced, 507.2 nCPM)
- ARHGEF5: (cell type enhanced, 11.5 nCPM)
- ASIC1: (cell type enhanced, 11.5 nCPM)
- ASL: (cell type enhanced, 126.8 nCPM)
- ATG9A: (cell type enhanced, 46.1 nCPM)
- ATP2A3: (cell type enhanced, 726.3 nCPM)
- AVIL: (cell type enriched, 611.0 nCPM)
- B4GALNT4: (cell type enhanced, 196.0 nCPM)
- BIK (BCL2 interacting killer): (cell type enhanced, 472.7 nCPM)
- BLM: (cell type enhanced, 80.7 nCPM)
- BMF: (cell type enhanced, 34.6 nCPM)
- BMX: (cell type enriched, 1037.5 nCPM)
- BNIP5: (cell type enhanced, 242.1 nCPM)
- BRME1: (cell type enhanced, 11.5 nCPM)
- C10orf95: (cell type enhanced, 46.1 nCPM)
- C19orf73: (cell type enhanced, 11.5 nCPM)
- C20orf204: (cell type enhanced, 11.5 nCPM)
- C2CD4B: (cell type enhanced, 57.6 nCPM)
- C2CD4D: (cell type enhanced, 23.1 nCPM)
- C3orf70: (cell type enhanced, 69.2 nCPM)
- C5orf63: (cell type enhanced, 69.2 nCPM)
- C9orf57 (chromosome 9 open reading frame 57): (cell type enhanced, 11.5 nCPM)
- CA7: (cell type enhanced, 311.3 nCPM)
- CACNA2D2: (cell type enhanced, 46.1 nCPM)
- CARD10: (cell type enhanced, 34.6 nCPM)
- CARMIL1: (cell type enhanced, 645.6 nCPM)
- CC2D1A: (cell type enhanced, 57.6 nCPM)
- CCDC14: (cell type enhanced, 403.5 nCPM)
- CCDC28B: (cell type enhanced, 103.8 nCPM)
- CCDC88B: (cell type enhanced, 103.8 nCPM)
- CCM2L: (group enriched, 34.6 nCPM)
- CCNP (cyclin P): (cell type enhanced, 23.1 nCPM)
- CCSER1: (cell type enhanced, 4438.3 nCPM)
- CD300LF: (cell type enhanced, 172.9 nCPM)
- CDH17: (cell type enhanced, 219.0 nCPM)
- CDH24: (cell type enhanced, 11.5 nCPM)
- CDHR5: (group enriched, 34.6 nCPM)
- CDX1: (cell type enhanced, 138.3 nCPM)
- CDX2: (cell type enhanced, 46.1 nCPM)
- CEACAM1: (cell type enhanced, 265.1 nCPM)
- CEACAM19: (cell type enhanced, 57.6 nCPM)
- CEP170B: (cell type enhanced, 57.6 nCPM)
- CES3: (cell type enhanced, 23.1 nCPM)
- CHAT: (cell type enriched, 403.5 nCPM)
- CHD9NB: (cell type enhanced, 161.4 nCPM)
- CHDH (choline dehydrogenase): (cell type enhanced, 138.3 nCPM)
- CHN2: (cell type enhanced, 1302.7 nCPM)
- CLEC17A (C-type lectin domain containing 17A): (group enriched, 69.2 nCPM)
- CLK2: (cell type enhanced, 11.5 nCPM)
- CLRN3: (cell type enhanced, 196.0 nCPM)
- CNOT3: (cell type enhanced, 34.6 nCPM)
- COL13A1: (cell type enhanced, 23.1 nCPM)
- COL27A1: (cell type enhanced, 449.6 nCPM)
- COL2A1: (cell type enhanced, 34.6 nCPM)
- COMMD7: (cell type enhanced, 11.5 nCPM)
- CORO2B: (cell type enhanced, 172.9 nCPM)
- CSK: (cell type enhanced, 149.9 nCPM)
- CSRNP2: (cell type enhanced, 138.3 nCPM)
- CWH43: (cell type enhanced, 46.1 nCPM)
- CYB5R5: (cell type enhanced, 11.5 nCPM)
- DCLK2: (cell type enhanced, 426.5 nCPM)
- DDX19B: (cell type enhanced, 11.5 nCPM)
- DECR2: (cell type enhanced, 11.5 nCPM)
- DEPDC7: (cell type enhanced, 57.6 nCPM)
- DGKQ: (cell type enhanced, 23.1 nCPM)
- DHFR2: (cell type enhanced, 34.6 nCPM)
- DISP3: (cell type enhanced, 23.1 nCPM)
- DLL4: (cell type enhanced, 69.2 nCPM)
- DLX1: (group enriched, 11.5 nCPM)
- DLX2: (cell type enhanced, 11.5 nCPM)
- DNAH1: (cell type enhanced, 46.1 nCPM)
- DPYSL3 (dihydropyrimidinase like 3): (cell type enhanced, 564.9 nCPM)
- DQX1: (cell type enhanced, 23.1 nCPM)
- EDC4 (enhancer of mRNA decapping 4): (cell type enhanced, 11.5 nCPM)
- EEF2K: (cell type enhanced, 34.6 nCPM)
- EIF1B (eukaryotic translation initiation factor 1B): (cell type enhanced, 576.4 nCPM)
- ELAPOR1 (endosome-lysosome associated apoptosis and autophagy regulator 1): (cell type enhanced, 299.7 nCPM)
- EMCN: (cell type enhanced, 172.9 nCPM)
- ENSG00000257767: (cell type enhanced, 11.5 nCPM)
- ENSG00000261832: (cell type enhanced, 11.5 nCPM)
- ENSG00000273047: (cell type enhanced, 11.5 nCPM)
- ENSG00000284776: (cell type enhanced, 11.5 nCPM)
- ENSG00000286221: (cell type enhanced, 11.5 nCPM)
- ENSG00000288637: (cell type enhanced, 23.1 nCPM)
- EPHB3: (cell type enhanced, 46.1 nCPM)
- EPM2A: (cell type enhanced, 760.9 nCPM)
- EPS8L3: (cell type enhanced, 149.9 nCPM)
- ETV4: (cell type enhanced, 69.2 nCPM)
- ETV7: (cell type enhanced, 34.6 nCPM)
- EXO5 (exonuclease 5): (cell type enhanced, 11.5 nCPM)
- EXOC3L4: (cell type enhanced, 46.1 nCPM)
- F2RL2: (cell type enhanced, 11.5 nCPM)
- FAM217B: (cell type enhanced, 80.7 nCPM)
- FAM43B: (cell type enhanced, 11.5 nCPM)
- FBXL8: (cell type enhanced, 11.5 nCPM)
- FBXO10 (F-box protein 10): (cell type enhanced, 11.5 nCPM)
- FBXW10: (cell type enhanced, 11.5 nCPM)
- FES: (cell type enhanced, 103.8 nCPM)
- FGFR4: (cell type enhanced, 149.9 nCPM)
- FOXA3: (cell type enhanced, 46.1 nCPM)
- FOXD2: (cell type enhanced, 46.1 nCPM)
- FURIN: (cell type enhanced, 276.7 nCPM)
- FYB1: (cell type enhanced, 1798.4 nCPM)
- GBA3: (cell type enhanced, 57.6 nCPM)
- GCNT1: (cell type enhanced, 253.6 nCPM)
- GCOM1: (cell type enhanced, 11.5 nCPM)
- GDPD1 (glycerophosphodiester phosphodiesterase domain containing 1): (cell type enhanced, 69.2 nCPM)
- GDPD5: (cell type enhanced, 103.8 nCPM)
- GFI1B: (cell type enhanced, 46.1 nCPM)
- GLP1R: (cell type enhanced, 46.1 nCPM)
- GMIP: (cell type enhanced, 34.6 nCPM)
- GNA14: (cell type enhanced, 184.5 nCPM)
- GNG13 (G protein subunit gamma 13): (group enriched, 265.1 nCPM)
- GON7: (cell type enhanced, 11.5 nCPM)
- GPA33 (glycoprotein A33): (cell type enhanced, 80.7 nCPM)
- GPER1: (cell type enhanced, 34.6 nCPM)
- GPHRA: (cell type enhanced, 172.9 nCPM)
- GPHRB: (cell type enhanced, 184.5 nCPM)
- GPR35: (cell type enhanced, 57.6 nCPM)
- GPR55: (group enriched, 46.1 nCPM)
- GRID2IP: (cell type enhanced, 46.1 nCPM)
- GRIK2: (cell type enhanced, 495.7 nCPM)
- GRIN2B: (cell type enhanced, 184.5 nCPM)
- GRK5: (cell type enhanced, 726.3 nCPM)
- GTF2H4: (cell type enhanced, 11.5 nCPM)
- GYPE: (cell type enhanced, 11.5 nCPM)
- H2AC12: (cell type enhanced, 46.1 nCPM)
- H2AC20: (cell type enhanced, 92.2 nCPM)
- H2AC21: (cell type enhanced, 11.5 nCPM)
- H2AC4: (cell type enhanced, 11.5 nCPM)
- H2BC10 (H2B clustered histone 10): (cell type enhanced, 11.5 nCPM)
- H2BC12: (cell type enhanced, 57.6 nCPM)
- H2BC14: (cell type enhanced, 11.5 nCPM)
- H2BC18: (cell type enhanced, 57.6 nCPM)
- H2BC21: (cell type enhanced, 172.9 nCPM)
- H2BC7: (cell type enhanced, 34.6 nCPM)
- H2BC8: (cell type enhanced, 57.6 nCPM)
- H3C1: (cell type enriched, 69.2 nCPM)
- H3C11: (group enriched, 34.6 nCPM)
- H3C13: (cell type enhanced, 11.5 nCPM)
- H3C3: (cell type enhanced, 23.1 nCPM)
- H4C11: (cell type enhanced, 23.1 nCPM)
- H4C16 (H4 histone 16): (cell type enhanced, 69.2 nCPM)
- H4C2: (cell type enhanced, 11.5 nCPM)
- H4C4: (cell type enhanced, 23.1 nCPM)
- H4C5 (H4 clustered histone 5): (cell type enhanced, 34.6 nCPM)
- HAP1: (cell type enhanced, 138.3 nCPM)
- HCK: (cell type enhanced, 979.9 nCPM)
- HEPACAM2: (cell type enhanced, 334.3 nCPM)
- HEPH: (cell type enhanced, 138.3 nCPM)
- HEPHL1: (cell type enhanced, 23.1 nCPM)
- HEXIM1: (cell type enhanced, 253.6 nCPM)
- HIP1R (huntingtin interacting protein 1 related): (cell type enhanced, 311.3 nCPM)
- HMGB1P1: (group enriched, 126.8 nCPM)
- HMX2: (cell type enriched, 34.6 nCPM)
- HMX3 (H6 family homeobox 3): (cell type enriched, 34.6 nCPM)
- HNF4A: (cell type enhanced, 196.0 nCPM)
- HNF4G (hepatocyte nuclear factor 4 gamma): (cell type enhanced, 172.9 nCPM)
- HOXA1: (cell type enriched, 46.1 nCPM)
- HOXA11: (cell type enhanced, 11.5 nCPM)
- HOXA13: (cell type enhanced, 23.1 nCPM)
- HOXA2: (cell type enhanced, 11.5 nCPM)
- HOXA3: (cell type enhanced, 57.6 nCPM)
- HOXB6: (cell type enhanced, 23.1 nCPM)
- HOXB9: (group enriched, 11.5 nCPM)
- HOXD1: (cell type enhanced, 23.1 nCPM)
- HPGDS: (group enriched, 1175.9 nCPM)
- HPS6: (cell type enhanced, 23.1 nCPM)
- HSPE1-MOB4: (cell type enhanced, 23.1 nCPM)
- HTR3C: (cell type enriched, 184.5 nCPM)
- HTR3E: (cell type enriched, 438.1 nCPM)
- IGFLR1: (cell type enhanced, 11.5 nCPM)
- IGLV9-49: (group enriched, 11.5 nCPM)
- IGSF21: (cell type enhanced, 196.0 nCPM)
- IGSF23: (cell type enhanced, 11.5 nCPM)
- IGSF3: (cell type enhanced, 207.5 nCPM)
- IKBKG: (cell type enhanced, 23.1 nCPM)
- IL13RA1: (cell type enhanced, 322.8 nCPM)
- IL17B: (cell type enhanced, 11.5 nCPM)
- IL17RB: (cell type enriched, 657.1 nCPM)
- IL19: (cell type enhanced, 11.5 nCPM)
- IL27RA (interleukin 27 receptor subunit alpha): (cell type enhanced, 11.5 nCPM)
- INMT: (cell type enhanced, 11.5 nCPM)
- INPP5J: (cell type enhanced, 34.6 nCPM)
- IQCM: (cell type enhanced, 92.2 nCPM)
- IRAG2: (cell type enriched, 2686.1 nCPM)
- IRF9 (interferon regulatory factor 9): (cell type enhanced, 11.5 nCPM)
- IRGQ: (cell type enhanced, 11.5 nCPM)
- ISX: (cell type enhanced, 11.5 nCPM)
- ITM2C: (cell type enhanced, 507.2 nCPM)
- ITPR2: (cell type enhanced, 1556.3 nCPM)
- ITPRID1: (cell type enriched, 1913.7 nCPM)
- KCNK9: (cell type enhanced, 11.5 nCPM)
- KCNQ4: (cell type enhanced, 80.7 nCPM)
- KCTD7: (cell type enhanced, 11.5 nCPM)
- KIT: (cell type enhanced, 253.6 nCPM)
- KLK14 (kallikrein related peptidase 14): (cell type enhanced, 11.5 nCPM)
- KREMEN2: (cell type enhanced, 46.1 nCPM)
- KRT18: (cell type enhanced, 3827.4 nCPM)
- L1TD1: (cell type enhanced, 57.6 nCPM)
- LACTB2: (cell type enhanced, 172.9 nCPM)
- LAD1: (cell type enhanced, 46.1 nCPM)
- LENG8: (cell type enhanced, 57.6 nCPM)
- LHPP: (cell type enhanced, 149.9 nCPM)
- LIMD1: (cell type enhanced, 184.5 nCPM)
- LIPG: (cell type enhanced, 161.4 nCPM)
- LPA (lipoprotein(a)): (cell type enhanced, 11.5 nCPM)
- LRCH4: (cell type enhanced, 23.1 nCPM)
- LRRC19: (cell type enhanced, 23.1 nCPM)
- LRRC56: (cell type enhanced, 11.5 nCPM)
- LRRC57: (cell type enhanced, 11.5 nCPM)
- LZTS2: (cell type enhanced, 69.2 nCPM)
- MAGIX: (cell type enhanced, 57.6 nCPM)
- MAMDC4: (cell type enhanced, 23.1 nCPM)
- MARCKSL1 (MARCKS like 1): (cell type enhanced, 1026.0 nCPM)
- MARVELD3: (cell type enhanced, 69.2 nCPM)
- MATK: (group enriched, 495.7 nCPM)
- MATN1: (cell type enhanced, 11.5 nCPM)
- MAZ: (cell type enhanced, 11.5 nCPM)
- MDC1: (cell type enhanced, 23.1 nCPM)
- MED7 (mediator complex subunit 7): (cell type enhanced, 11.5 nCPM)
- MGAM2: (cell type enhanced, 34.6 nCPM)
- MILR1: (cell type enhanced, 34.6 nCPM)
- MNX1: (cell type enhanced, 34.6 nCPM)
- MOCS3: (cell type enhanced, 23.1 nCPM)
- MOGAT3: (cell type enhanced, 11.5 nCPM)
- MRPL38: (cell type enhanced, 11.5 nCPM)
- MSANTD3-TMEFF1: (cell type enhanced, 11.5 nCPM)
- MTARC1: (cell type enhanced, 11.5 nCPM)
- MYH4: (group enriched, 11.5 nCPM)
- MYO15B: (cell type enhanced, 368.9 nCPM)
- MYO18A: (cell type enhanced, 149.9 nCPM)
- MYO1B (myosin IB): (cell type enhanced, 461.1 nCPM)
- MYO7B: (cell type enhanced, 253.6 nCPM)
- NALF2: (cell type enhanced, 11.5 nCPM)
- NAT2: (cell type enhanced, 11.5 nCPM)
- NCMAP: (cell type enriched, 645.6 nCPM)
- NEURL1B: (cell type enhanced, 103.8 nCPM)
- NOTCH2NLA: (cell type enriched, 23.1 nCPM)
- NRBP2: (cell type enhanced, 46.1 nCPM)
- OGDHL: (cell type enhanced, 161.4 nCPM)
- OGFOD2: (cell type enhanced, 11.5 nCPM)
- OMA1: (cell type enhanced, 11.5 nCPM)
- OR14A16: (group enriched, 11.5 nCPM)
- OR7C1 (olfactory receptor family 7 subfamily C member 1): (cell type enhanced, 11.5 nCPM)
- OVOL3: (cell type enhanced, 11.5 nCPM)
- PABIR2: (cell type enhanced, 69.2 nCPM)
- PABIR3: (cell type enhanced, 80.7 nCPM)
- PAOX: (group enriched, 11.5 nCPM)
- PAQR4: (cell type enhanced, 92.2 nCPM)
- PBXIP1: (cell type enhanced, 415.0 nCPM)
- PDE2A: (cell type enhanced, 103.8 nCPM)
- PGAP4 (post-GPI attachment to proteins GalNAc transferase 4): (cell type enhanced, 57.6 nCPM)
- PGGHG: (cell type enhanced, 46.1 nCPM)
- PHETA2: (cell type enhanced, 11.5 nCPM)
- PHOSPHO2: (cell type enhanced, 11.5 nCPM)
- PIGBOS1: (cell type enhanced, 23.1 nCPM)
- PIK3CG: (cell type enhanced, 564.9 nCPM)
- PLA2G3: (cell type enhanced, 11.5 nCPM)
- PLCB2: (cell type enhanced, 172.9 nCPM)
- PLCG2: (cell type enhanced, 115.3 nCPM)
- PLEKHB1: (cell type enhanced, 115.3 nCPM)
- PLEKHG4: (cell type enhanced, 11.5 nCPM)
- PLEKHG5: (cell type enhanced, 34.6 nCPM)
- PLEKHG6: (cell type enhanced, 92.2 nCPM)
- PLEKHG7: (cell type enhanced, 196.0 nCPM)
- PNMA6A: (cell type enhanced, 23.1 nCPM)
- PNPO: (cell type enhanced, 11.5 nCPM)
- POF1B: (cell type enhanced, 172.9 nCPM)
- POLD1: (cell type enhanced, 23.1 nCPM)
- POTEI (POTE ankyrin domain family member I): (group enriched, 11.5 nCPM)
- POU2AF2: (group enriched, 219.0 nCPM)
- POU2F3: (cell type enriched, 737.8 nCPM)
- PPP1R14D: (cell type enhanced, 34.6 nCPM)
- PPP1R1B: (cell type enhanced, 149.9 nCPM)
- PPP2CA: (cell type enhanced, 11.5 nCPM)
- PRAC2 (PRAC2 small nuclear protein): (cell type enhanced, 11.5 nCPM)
- PROX1: (cell type enhanced, 149.9 nCPM)
- PRPF31: (cell type enhanced, 34.6 nCPM)
- PRSS48: (cell type enhanced, 34.6 nCPM)
- PSMD9: (cell type enhanced, 23.1 nCPM)
- PSTPIP2: (cell type enhanced, 1095.2 nCPM)
- PTCHD1: (cell type enhanced, 149.9 nCPM)
- PTGS1: (cell type enhanced, 795.4 nCPM)
- PTPN18: (group enriched, 657.1 nCPM)
- PTPN6: (cell type enhanced, 403.5 nCPM)
- PTPRJ: (cell type enhanced, 1095.2 nCPM)
- PTPRT: (cell type enhanced, 991.4 nCPM)
- PVR: (cell type enhanced, 34.6 nCPM)
- R3HDML: (cell type enhanced, 11.5 nCPM)
- RAB19: (cell type enhanced, 11.5 nCPM)
- RAB37: (cell type enhanced, 103.8 nCPM)
- RASSF6: (cell type enhanced, 1014.5 nCPM)
- RELL2: (cell type enhanced, 34.6 nCPM)
- RGL2 (ral guanine nucleotide dissociation stimulator like 2): (cell type enhanced, 23.1 nCPM)
- RGS13: (group enriched, 587.9 nCPM)
- RNF186: (cell type enhanced, 46.1 nCPM)
- RNF7: (cell type enhanced, 23.1 nCPM)
- RORC: (cell type enhanced, 57.6 nCPM)
- RPL17-C18orf32: (cell type enhanced, 11.5 nCPM)
- RSAD1: (cell type enhanced, 69.2 nCPM)
- RSKR: (cell type enhanced, 11.5 nCPM)
- RUMY2: (cell type enhanced, 11.5 nCPM)
- SACK1E: (cell type enhanced, 80.7 nCPM)
- SATB2: (cell type enhanced, 403.5 nCPM)
- SCRIB: (cell type enhanced, 34.6 nCPM)
- SEMA7A: (cell type enhanced, 11.5 nCPM)
- SEPSECS: (cell type enhanced, 69.2 nCPM)
- SH2D6: (cell type enriched, 2709.1 nCPM)
- SH2D7: (cell type enhanced, 1003.0 nCPM)
- SH3TC2: (cell type enhanced, 46.1 nCPM)
- SHB (SH2 domain containing adaptor protein B): (cell type enhanced, 23.1 nCPM)
- SHROOM2: (cell type enhanced, 138.3 nCPM)
- SKAP2 (src kinase associated phosphoprotein 2): (cell type enhanced, 541.8 nCPM)
- SLC16A11: (cell type enhanced, 23.1 nCPM)
- SLC16A13 (solute carrier family 16 member 13): (cell type enhanced, 23.1 nCPM)
- SLC17A8: (cell type enhanced, 11.5 nCPM)
- SLC22A2: (cell type enhanced, 11.5 nCPM)
- SLC25A34: (cell type enhanced, 23.1 nCPM)
- SLC68A1: (cell type enhanced, 23.1 nCPM)
- SLC6A7: (cell type enhanced, 11.5 nCPM)
- SLC9A2: (cell type enhanced, 80.7 nCPM)
- SNAI1 (snail family transcriptional repressor 1): (cell type enhanced, 46.1 nCPM)
- SNRNP27 (small nuclear ribonucleoprotein U4/U6.U5 subunit 27): (cell type enhanced, 161.4 nCPM)
- SOWAHA: (cell type enhanced, 23.1 nCPM)
- SOX9: (cell type enhanced, 219.0 nCPM)
- SPDYE10: (cell type enhanced, 23.1 nCPM)
- SPIB: (group enriched, 230.6 nCPM)
- SPINDOC: (cell type enhanced, 34.6 nCPM)
- SPINK8: (cell type enhanced, 11.5 nCPM)
- SPTLC2 (serine palmitoyltransferase long chain base subunit 2): (cell type enhanced, 830.0 nCPM)
- SPTSSA: (group enriched, 11.5 nCPM)
- SRCAP: (cell type enhanced, 23.1 nCPM)
- ST6GALNAC3: (cell type enhanced, 1026.0 nCPM)
- SUCNR1: (cell type enhanced, 23.1 nCPM)
- SYNE3: (cell type enhanced, 115.3 nCPM)
- TAC4: (cell type enhanced, 23.1 nCPM)
- TACO1 (translational activator of cytochrome c oxidase I): (cell type enhanced, 11.5 nCPM)
- TACR2: (cell type enhanced, 11.5 nCPM)
- TAF1C: (cell type enhanced, 46.1 nCPM)
- TAMALIN: (cell type enhanced, 472.7 nCPM)
- TAS1R1: (cell type enhanced, 11.5 nCPM)
- TAS1R3: (group enriched, 149.9 nCPM)
- TBC1D2B: (cell type enhanced, 242.1 nCPM)
- TEPSIN: (cell type enhanced, 46.1 nCPM)
- TESK2 (testis associated actin remodelling kinase 2): (cell type enhanced, 11.5 nCPM)
- TEX261: (cell type enriched, 11.5 nCPM)
- TFAP2C: (cell type enhanced, 80.7 nCPM)
- TGM6: (cell type enriched, 11.5 nCPM)
- THOC5 (THO complex subunit 5): (cell type enhanced, 69.2 nCPM)
- TIA1: (cell type enhanced, 34.6 nCPM)
- TJP2: (cell type enhanced, 34.6 nCPM)
- TLDC2: (cell type enhanced, 69.2 nCPM)
- TLR9 (toll like receptor 9): (cell type enriched, 23.1 nCPM)
- TM4SF5: (cell type enhanced, 57.6 nCPM)
- TMEM171: (cell type enhanced, 34.6 nCPM)
- TMEM176A: (cell type enhanced, 311.3 nCPM)
- TMEM176B: (cell type enhanced, 311.3 nCPM)
- TMEM198: (cell type enhanced, 46.1 nCPM)
- TMEM250 (transmembrane protein 250): (cell type enhanced, 46.1 nCPM)
- TMEM45B: (cell type enhanced, 230.6 nCPM)
- TMEM63A: (cell type enhanced, 311.3 nCPM)
- TMEM74B: (cell type enhanced, 46.1 nCPM)
- TNFSF9: (cell type enhanced, 23.1 nCPM)
- TONSL: (cell type enhanced, 11.5 nCPM)
- TPM1: (cell type enhanced, 1533.2 nCPM)
- TRAF5: (cell type enhanced, 103.8 nCPM)
- TREH: (cell type enhanced, 184.5 nCPM)
- TRHDE: (cell type enhanced, 276.7 nCPM)
- TRIM35: (cell type enhanced, 46.1 nCPM)
- TRIM60: (cell type enhanced, 11.5 nCPM)
- TRPM5 (transient receptor potential cation channel subfamily M member 5): (cell type enriched, 1256.6 nCPM)
- TSPAN11: (cell type enhanced, 34.6 nCPM)
- TWF2: (cell type enhanced, 11.5 nCPM)
- U2AF1L4: (cell type enhanced, 23.1 nCPM)
- UGT8: (cell type enhanced, 92.2 nCPM)
- ULBP3: (cell type enhanced, 11.5 nCPM)
- UNC5CL: (cell type enhanced, 23.1 nCPM)
- USH1C: (cell type enhanced, 196.0 nCPM)
- VAMP1: (cell type enhanced, 34.6 nCPM)
- VANGL2: (cell type enhanced, 34.6 nCPM)
- VAV1 (vav guanine nucleotide exchange factor 1): (cell type enhanced, 242.1 nCPM)
- VIL1: (cell type enhanced, 149.9 nCPM)
- VRTN: (cell type enhanced, 11.5 nCPM)
- WDR77: (cell type enhanced, 23.1 nCPM)
- WNK4: (cell type enhanced, 34.6 nCPM)
- XKR9: (cell type enhanced, 11.5 nCPM)
- ZFTA: (cell type enhanced, 23.1 nCPM)
- ZGPAT: (cell type enhanced, 11.5 nCPM)
- ZKSCAN3: (cell type enhanced, 34.6 nCPM)
- ZKSCAN8P1: (cell type enhanced, 11.5 nCPM)
- ZMAT4: (cell type enhanced, 230.6 nCPM)
- ZNF184: (cell type enhanced, 34.6 nCPM)
- ZNF200: (cell type enhanced, 34.6 nCPM)
- ZNF205: (cell type enhanced, 46.1 nCPM)
- ZNF280B: (cell type enhanced, 11.5 nCPM)
- ZNF283: (cell type enhanced, 57.6 nCPM)
- ZNF317: (cell type enhanced, 46.1 nCPM)
- ZNF343: (cell type enhanced, 11.5 nCPM)
- ZNF35: (cell type enhanced, 11.5 nCPM)
- ZNF410: (cell type enhanced, 11.5 nCPM)
- ZNF506: (cell type enhanced, 23.1 nCPM)
- ZNF572: (cell type enhanced, 11.5 nCPM)
- ZNF580: (cell type enhanced, 11.5 nCPM)
- ZNF585A: (cell type enhanced, 11.5 nCPM)
- ZNF585B: (cell type enhanced, 11.5 nCPM)
- ZNF597 (zinc finger protein 597): (cell type enhanced, 11.5 nCPM)
- ZNF605: (cell type enhanced, 11.5 nCPM)
- ZNF607: (group enriched, 11.5 nCPM)
- ZNF608: (cell type enhanced, 357.4 nCPM)
- ZNF646: (cell type enhanced, 34.6 nCPM)
- ZNF710: (cell type enhanced, 196.0 nCPM)
- ZNF764: (cell type enhanced, 23.1 nCPM)
- ZNF837: (cell type enhanced, 23.1 nCPM)
- ZNF841: (cell type enhanced, 11.5 nCPM)

Gene class: Elevated expression in Tuft cells (cell type)
